WAY-644841
Homo sapiens, Probes & Drugs

Targets (9):
- RAD51 (RAD51 recombinase): biochemical pActivity 4.62
- NPC1 (NPC intracellular cholesterol transporter 1): biochemical pActivity 5.65
- GAA (alpha glucosidase): biochemical pActivity 5.2
- RAB9A (RAB9A, member RAS oncogene family): biochemical pActivity 5.7
- DNAB: biochemical pActivity 4.03
- MAPT (microtubule associated protein tau): biochemical pActivity 4.55
- SMN1 (survival of motor neuron 1, telomeric): biochemical pActivity 4.8
- FBXO3 (F-box protein 3): biochemical pActivity 5.2
- PHKA2 (phosphorylase kinase regulatory subunit alpha 2): biochemical pActivity 4.55
